Factor: ZNF302 (zinc finger protein 302)
Species: Homo sapiens
Database: GTRD 20.06
Method: at least one ChIP-seq meta-cluster of the factor in the promoter, -1000 to +100 bp from the transcription start site

Bound genes (6):
FOXM1, EPCIP-AS1, CASC3, STAT6, ENSG00000267321, PAXBP1
